GO term: RNA polymerase II general transcription initiation factor binding
Species: Homo sapiens
Database: Gene Ontology annotations
Description: Binding to a basal RNA polymerase II transcription factor, any of the factors involved in formation of the preinitiation complex (PIC) by RNA polymerase II and defined as a basal or general transcription factor.
Identifier: GO:0001091
Synonyms: RNA polymerase II basal transcription factor binding
Parent terms: is a RNA polymerase II complex binding; is a general transcription initiation factor binding
Child terms with annotated genes: TFIIB-class transcription factor binding (4); TFIID-class transcription factor complex binding (10); TFIIF-class transcription factor complex binding (2); TFIIH-class transcription factor complex binding (3)
Aspect: molecular function
Evidence codes: IDA direct assay; IPI physical interaction

Genes annotated directly (7):
- GTF2A2 (general transcription factor IIA subunit 2): enables, IPI with GTF2A1 PMID:8626665
- DRAP1 (DR1 associated protein 1): enables, IDA PMID:8608938; IPI with DR1 PMID:8670811
- GTF2A1 (general transcription factor IIA subunit 1): enables, IPI with GTF2A2 PMID:8626665
- AR (androgen receptor): enables, IPI with TAF1 (part of cellular response to steroid hormone stimulus) PMID:20181722
- TAF1 (TATA-box binding protein associated factor 1): enables, IPI with GTF2F1 PMID:8625415
- TBP (TATA-box binding protein): enables, IPI with GTF2A1 PMID:29111974; IPI with TAF13 PMID:29111974; IPI with TAF11 PMID:29111974; IPI with GTF2A1 PMID:7724559; 4 more
- GTF2F1 (general transcription factor IIF subunit 1): enables, IPI with TAF1 PMID:8625415

Further genes annotated to more specific terms (17):
ZNHIT6, RUVBL1, GTF2E2, FOXF2, HNRNPU, RUVBL2, ESR1, TP53, EDF1, ERCC4, NOP58, FBL, ERCC1, TCF4, CTDP1, AHR, TAF7
